autosomal dominant auditory neuropathy 3
Rattus norvegicus, Rat Genome Database disease ontology annotations

An autosomal dominant nonsyndromic deafness characterized by progressive hearing loss with inability to discriminate speech but preserved sensitivity to sound, preservation of outer hair cell function and abnormal or absent auditory brainstem responses and that has material basis in heterozygous mutation in the TMEM43 gene on chromosome 3p25.1.

Identifier: DOID:0112373
Synonyms: AUNA3
Parent terms: is a autosomal dominant nonsyndromic deafness; is a Auditory Neuropathy
Evidence codes: ISO sequence orthology

Genes annotated directly (1):
- Tmem43 (transmembrane protein 43): ISO from OMIM; ISO from ClinVar PMID:18230648
